# C9orf3

Organism: Homo sapiens
Source: miEAA, NPInter mature

microRNAs (61):
- hsa-miR-424-5p
- hsa-miR-5688
- hsa-miR-136-3p
- hsa-miR-520g-3p
- hsa-miR-302c-3p
- hsa-miR-93-3p
- hsa-miR-212-5p
- hsa-miR-503-3p
- hsa-miR-551b-3p
- hsa-miR-1236-3p
- hsa-miR-302b-3p
- hsa-miR-629-3p
- hsa-miR-17-3p
- hsa-miR-143-3p
- hsa-miR-185-3p
- hsa-miR-372-3p
- hsa-miR-766-3p
- hsa-miR-549a-3p
- hsa-miR-302d-3p
- hsa-miR-532-3p
- hsa-miR-33b-3p
- hsa-miR-760
- hsa-miR-147a
- hsa-miR-138-2-3p
- hsa-miR-373-3p
- hsa-miR-15b-5p
- hsa-miR-520a-3p
- hsa-miR-519d-3p
- hsa-miR-500a-3p
- hsa-miR-16-1-3p
- hsa-miR-4279
- hsa-miR-1539
- hsa-miR-581
- hsa-miR-526b-3p
- hsa-miR-520h
- hsa-miR-4267
- hsa-miR-20a-3p
- hsa-miR-520d-3p
- hsa-miR-330-3p
- hsa-miR-106a-3p
- hsa-miR-520b-3p
- hsa-miR-191-3p
- hsa-miR-302e
- hsa-miR-671-3p
- hsa-miR-106b-3p
- hsa-miR-195-3p
- hsa-miR-877-3p
- hsa-miR-132-3p
- hsa-miR-520c-3p
- hsa-miR-4644
- hsa-miR-302a-3p
- hsa-miR-1468-5p
- hsa-miR-105-3p
- hsa-miR-497-3p
- hsa-miR-495-3p
- hsa-miR-20b-3p
- hsa-miR-346
- hsa-miR-548o-3p
- hsa-miR-520e-3p
- hsa-miR-1323
- hsa-miR-607
